Organism: Homo sapiens
Source: Rat Genome Database disease ontology annotations
Evidence codes: EXP inferred from experiment; IAGP association of genotype and phenotype; IMP mutant phenotype; ISO sequence orthology; ISS sequence or structural similarity

Genes annotated directly (3):
- CTNS (cystinosin, lysosomal cystine transporter): EXP from CTD PMID:15879904; IAGP from ClinVar; IAGP from OMIM; 28 more | susceptibility, IAGP PMID:9537412 | treatment, IMP PMID:18578013
- CTNS-AS1 (CTNS antisense RNA 1): IAGP from ClinVar PMID:15128704
- SLC66A1 (solute carrier family 66 member 1): IAGP from ClinVar PMID:25741868

Disease: cystinosis
A lysosomal storage disease characterized by the abnormal accumulation of cystine in the lysosomes. It follows an autosomal recessive inheritance pattern and that has material basis in mutations in the CTNS gene, located on chromosome 17.
Identifier: DOID:1064
Synonyms: CTNS; cystine diatheses; Cystine Diathesis; Cystine Disease; cystine diseases; Cystine Storage Disease
Parent terms: is a autosomal recessive disease; is a lysosomal storage disease
Child terms with annotated genes: Infantile Nephropathic Cystinosis (1); Cystinosis, Late-Onset Juvenile or Adolescent Nephropathic Type (1); Abderhalden-Kaufmann-Lignac Syndrome (2); Cystinosis, Ocular Nonnephropathic (1)
